Gene list: MP_ABNORMAL_CIRCULATING_AMINO_ACID_LEVEL
Species: Mus musculus
Database: MSigDB 2026.2.Mm, Mammalian Phenotype Ontology
Description: any anomaly in the amount in the blood of a carboxylic acid containing one or more amino groups (-NH2) and a carboxyl (-COOH) group
Exact source: MP:0005311

Members (479):
Acadvl, Pias1, Gldc, Folr1, Ddah1, Pts, Hcfc1, Slc46a1, Aqp11, Smagp, Pik3r2, Gm5127, Mat1a, Atg7, Dio3, Atp8a2, Gclm, Ppp3ca, Mrps35, Fbxw8, Col18a1, Kng2, Cmtr2, Slc52a3, Rab4b,
Usp38, Mtrr, Unc93b1, Mab21l2, Cog2, Il10, Abcb4, Dnpep, Hoxa2, Nedd4, Atg3, Il6ra, Pkd1, Slc43a2, Cpa1, Taco1, Mras, Ism1, Snca, Inhbb, Slc7a11, Nos2, Ghr, Ar, Klhdc2,
Acbd5, Nphp1, Slc34a2, Mitf, Ass1, Slc6a6, Cd2ap, Nucks1, Tmeff2, Gorasp1, Zfp354a, Atp5f1b, Hpcal1, Mtpap, Adss2, Phykpl, Lce1m, Arhgdia, Wdr83, Umod, Pdyn, Eppin, Stk26, Srprb, Acadm,
Sdc1, Scand1, Cspp1, Egfr, Mrps18c, Gm12610, Tpgs2, Ikzf3, Gcnt2, Pdk4, Tbr1, Sqstm1, Stard9, Adamts2, AI467606, Cldn12, Pttg1, Tfap2b, Slc22a8, Socs2, Cxcr4, Arl5c, Dhx33, Angel1, Gnao1,
Ptgs2, Tnfrsf1b, C1galt1, Arfip2, Hadha, Cacna1f, Rgs2, Fgl2, Irf6, Hnf1a, Sh2d5, Camkmt, Pik3cb, Psg25, Mlec, Zfp692, Fgd3, Acss2, Ndrg4, Lgmn, Jarid2, Myof, Spata3, Ldlr, Dao,
Slc16a10, Myo10, Fah, Lsm8, Wnt1, Csmd1, Ndufa1, Ucn3, Nfe2l2, Pck1, Slc25a45, 2610318N02Rik, Ace, Slc5a5, Skida1, Agrp, Wscd2, Ppil1, Dio2, Lmna, Rasal3, Tox4, Dlgap4, Lamp2, Scube3,
Hmgn1, Pomc, Serpinb2, Mmut, Cd55b, Ap2a1, Cebpa, Tead3, Bckdhb, Micos13, Eif2ak2, Gls2, Eif2ak4, Ptgis, Glis2, Cpd, Ercc2, Mrpl39, Thrb, Ulk3, Abcc6, Tex2, Rev3l, Pou1f1, Parp1,
Rnf10, Duoxa2, Med1, Spryd3, Abcg5, Sucla2, Vgf, Pcbd1, Aqp1, Pycr2, Slc16a2, Mocos, Cth, Rspo1, Trap1, Mstn, Agt, Apbb1ip, Gpc4, Nox4, 1500009L16Rik, Nt5dc2, Kctd1, Bcl2, Acy3,
Bpgm, Mybpc3, Eomes, Slc47a1, Actg2, Selenbp1, Zmynd11, Spr, Zfp61, Fbln7, Spatc1l, Pgam5, Dio1, Atp8b1, Slc4a5, Ahcyl1, Duox2, Hpd, Lrba, Cxcr2, Mtarc1, Lgr4, Gpr22, Cys1, Uox,
Mtr, Tbc1d22a, Clec2h, Itprid2, Prodh2, Bdkrb2, Dusp3, Mep1a, Adck2, Pah, Mep1b, Ap1g1, Slc26a7, Tg, Qtrt1, Prmt1, Atg5, Mthfr, Chchd10, Arl15, Slc38a10, Frey1, Jak1, Bcs1l, Sgms1,
Klrc3, Cxxc4, Gcnt4, Cltrn, Morc4, Pnpla7, Cbx6, Cav1, Zfp612, Wdr89, Otc, Fut4, Try10, Chdh, Tmem127, Slc25a32, Cldn2, Gtf2e2, Trh, Gt(ROSA)26Sor, Zfp558, Gcgr, Ucp1, Aass, Slc22a5,
Slc3a1, Magi2, Dsg1c, Rraga, Aqp3, Map3k12, Gckr, Pemt, Ggt1, Tdo2, Apoe, Trp53i11, Ndufs1, Tbc1d31, Rab4a, Tmem218, Decr2, Col4a5, Kdm4b, Kctd15, Slc38a4, Ift43, Prss53, Capza2, Trub1,
Nadk2, Cbx1, Lama5, Slc12a1, Abce1, Adora3, Pdgfc, Acads, Fsbp, Ncor1, Pou3f3, Usp1, Thra, Rsad2, Zfp367, Dbt, Slc30a10, Mapk13, Casq1, Klf15, Mocs2, Bckdk, Srsf4, Pik3c2a, Myoz1,
Spred3, Smad3, Ptchd1, Mr1, Pdpr, Id2, Nol9, Hip1, Nudcd3, Slc28a1, Mmachc, Gpcpd1, Adcy3, Cd320, Alkbh6, Cdo1, Wdsub1, Adora1, Plpp3, Cyp17a1, Akt1, Slc2a9, Ncf2, Efr3b, Ncoa1,
Nags, Fyttd1, Gdap2, Fads6, Gpd2, Cox14, Dnajc12, Pkd2l2, Slc7a9, Stk3, Gamt, Ints10, Prodh, Acad8, Asl, Nphs2, Psip1, Slc38a3, Itga1, Pax8, Dnai3, Rrm2b, Orc6, D7Ertd443e, Gtpbp10,
Spp1, Arg2, Camsap3, Upk3a, Gfus, Dgkh, Tulp3, Gba2, Dph6, Blvrb, Il1r1, Rragc, Cd44, Gnmt, F10, Exph5, Arid1b, Lhx3, Rtn3, Ttr, Lmnb2, Ubp1, Mafb, Abcg8, Ppm1k,
Lonrf2, Cstb, Gpd1, Aldh4a1, St6galnac2, Cand2, Ccr2, Ttc39b, Shmt1, Dbn1, Zfp503, Acadl, Lrrc23, Cbs, Mpv17, Arg1, Pawr, Large1, Bcat2, Rgn, Zscan10, Cxcr3, Magix, Crym, Hddc2,
Col4a4, Mlxip, Vim, Slc13a3, Unc13c, Hpse, Fst, Hnf4a, Stk24, Igsf9, Qdpr, Sirt1, Bsnd, Trhr, Dctn1, Ehmt1, Vegfa, Gpr176, Oat, Tgfb1, Clcnkb, Runx2, Naxd, Dgke, Syk,
Zfp551, Serpina3k, Zfp13, Lrmda, Ren1, Ddx42, Slc25a4, Ndufs4, Cdk18, Adam33, Dnase1, Bmp10, Zfand3, Cit, Bach2, Tpst2, Trank1, Ccni, Nek8, B4galt1, Lepr, Xdh, Col4a3, Agxt2, Mrps22,
Plekhh1, Kiss1r, Fam185a, Tshr
